PLEC-related intermediate epidermolysis bullosa simplex without extracutaneous involvement
Homo sapiens, Orphanet rare diseases and associated genes

A rare, inherited, epidermolysis bullosa simplex characterized by primarily acral blistering with onset typically at birth. Patients have easy bruisability, hemorrhagic blistering, and onychogryphosis.

Identifier: ORPHA:79401
Parent terms: is a Epidermolysis bullosa simplex without extracutaneous involvement

Associated genes (1):
- PLEC (plectin): disease-causing germline mutation(s), PMID:11851880
